glycine N-choloyltransferase activity
Canis lupus familiaris, Gene Ontology annotations

Catalysis of the reaction: choloyl-CoA + glycine = CoA + glycocholate.

Identifier: GO:0047963
Parent terms: is a acyltransferase activity, transferring groups other than amino-acyl groups
Aspect: molecular function
Evidence codes: IEA electronic annotation

Genes annotated directly (1):
- BAAT (bile acid-CoA:amino acid N-acyltransferase): enables, IEA
